GO term: prenyltransferase activity
Species: Saccharomyces cerevisiae S288C
Database: Gene Ontology annotations
Description: Catalysis of the transfer of a prenyl group from one compound (donor) to another (acceptor).
Identifier: GO:0004659
Parent terms: is a transferase activity, transferring alkyl or aryl (other than methyl) groups
Child terms with annotated genes: protein prenyltransferase activity (7); 4-hydroxybenzoate polyprenyltransferase activity (1); protoheme IX farnesyltransferase activity (1); squalene synthase [NAD(P)H] activity (1); flavin prenyltransferase activity (1); prenyl diphosphate synthase activity (6)
Aspect: molecular function
Evidence codes: IBA biological aspect of ancestor; IDA direct assay; IEA electronic annotation

Genes annotated directly (3):
- COQ1 (trans-hexaprenyltranstransferase): enables, IEA; IBA
- RER2 (ditrans,polycis-polyprenyl diphosphate synthase): enables, IDA PMID:17345630; IDA PMID:9858571
- SRT1 (ditrans,polycis-polyprenyl diphosphate synthase): enables, IDA PMID:17345630

Genes annotated directly: enables, IEA (4):
BTS1, COQ2, ERG20, PAD1

Further genes annotated to more specific terms (10):
BET2, BET4, CDC43, COX10, ECM9, ERG9, MRS6, NUS1, RAM1, RAM2
